Organism: Mus musculus
Source: ChIP-Atlas target genes
Method: ChIP-seq peaks within 5 kb of the transcription start site, averaged over public experiments; at most 1,000 genes are listed

Genes ranked by mean peak score (999):
Srsf7, H3f3b, Slc35g3, Polr2a, Taf13, Zbtb37, Actb, Jpt1, Znfx1, Rps27rt, Rab13, Ubb, Rplp0, Zc3h10, Rpl41, Calm1, Gadd45b, Rps2, Rnf151, Ndufb10, Rps9, Hspa8, H2ax, Nabp1, Rpl3,
Btg2, Ier5, Ing1, Rsrp1, H2-DMa, Brd2, Ubc, B2m, Calr, Cirbp, Slc3a2, Ier2, Ints6, Srsf3, Hsp90aa1, Ddx5, Cep95, Fam174c, Calm2, Eef1a1, Lbh, H4c14, Hspa5, Ppp1r10, Mrps18b,
Srsf5, H4c3, H1f6, Srsf2, Mfsd11, Pabpc1, Fus, Arid5a, Tob1, Eif4g2, Gapdh, Ftl1, H1f2, Gtf2b, Hnrnpab, Prdx1, Arl6ip1, Txnip, Jund, Iqcn, H2-K1, Rps20, H2bc21, H2ac21, H2ac20,
Eef2, Slc9a1, H2bc6, Ppp1r15a, Plekha4, Cabyr, Hnrnph1, Fth1, Rps12, Atf4, Hsp90ab1, H2-L, H2-D1, BC005537, Fam53c, Junb, H3c7, H2bc9, Ddx3x, Mylip, Csrnp2, Mat2a, Hexim1, Rpl8, Commd5,
Btg1, Tuba1a, Rpl10, H3c6, Tmsb4x, Ppia, Sub1, Hnrnpa2b1, Cbx3, Setd5, Tmsb10, Eif1, H4c4, Glul, Rpl10a, Wsb1, Dusp2, Astl, Jun, Eif4a1, Slc5a5, Rpl18a, Rpl7a, Med22, Errfi1,
Nasp, Ifrd1, Zfp36l1, Irs2, H3c13, H2bc18, H3c15, H3c14, H2ac19, H2ac18, Npm1, H4c8, H3c8, H2ac10, Traf7, Klf2, Tra2b, Rpl12, Lrsam1, Lbhd1, Ints5, 1810009A15Rik, Nucleolin, Hnrnpa1, Cbx5,
Rsrc2, Kntc1, Arl15, Rps3, Rps6, Rpsa, Tfrc, Rps28, Ndufa7, H2ac25, Dnaja1, Sfpq, Urgcp, Rpl17, Taf1d, Bkgd, Tuba1c, Nufip2, Rpl6, Actg1, Slc38a2, Gls, Tcstv3, H2bc24, H2bc23,
H2ac24, H2ac23, Rps15, Apc2, Sphk2, Rpl18, Sack1e, Tuba4a, A630095N17Rik, Pcna, Gtf2a1, Slc1a5, Rps26, Sptan1, Klf6, Raly, H4f16, H2aj, Hnrnpc, Paxip1, H4c18, Amd2, Amd1, Cited2, Tnrc6b,
Dynll1, Zfp869, Tnrc6c, Ttc23, Lrrc28, Fos, Dusp1, Slbp, Ankrd11, Rplp1, Dhx9, Paip2b, H4c11, Pole4, Slc39a10, Gtf2f1, Cap1, Rpl7l1, Rps13, Zwilch, Rpl4, Rpl32, Rpl36, Micos13, Ptpn2,
Tubb4b, Rnf34, Ptma, Rpl23, Ctnnb1, BC031181, Taf12, Rack1, Serinc3, Fasn, Map1lc3b, Rps4x, Rps8, Rnpc3, Tspoap1, Azin1, Arrdc3, Gpx1, Slc2a1, Tuba1b, Rbm39, Nop58, Haus1, H4c17, Fubp1,
Dnajb4, Rpl26, H4c1, Rps3a1, Sqstm1, Atp5f1a, H1f4, Rpl9, Lias, Rpl15, Nkiras1, Paip2, Tex14, Rpl36a, Btk, Esyt2, Klf7, H4c9, H2bc11, H2ac11, Hmgb2, H2-Q4, Sgk1, Unkl, Percc1,
BC003965, Avl9, Iba57, Pias1, Spg11, Rpl5, Tmem65, Rab3gap1, Pnrc1, Topors, Tzmp1, H3c11, H1f5, Sp1, Sertad1, Rpf1, Luc7l, Rgs2, Id2, H3c1, H1f1, Gm9949, Adrb2, Rpl22l1, H2bc4,
H2ac6, Tmem230, Sod1, Thumpd3, Rps24, Polr3a, Cdk13, Zfp36, Dnajb9, Nfkbia, Clk1, Usp48, Adpgk, Ldha, Impdh2, Chka, P4ha1, Rpl27, Zcwpw1, Mepce, Zfp119a, Tmem175, Gak, Slc25a3, Rps5,
Rnf225, H4c2, Slc25a5, Zfp433, Gm32687, Sde2, Skp1, Insig1, Zfp207, 5730455P16Rik, 2410002F23Rik, Zfp36l2, Ssbp1, Rnf10, Ube2s, Rps15a, Cldn34d, Rpl24, Spty2d1, Id3, Klhl24, Atp6v0c, Puf60, Map2k2, Rps17,
Wdr76, Mfap1a, Baiap2, Vps52, Rps18, B3galt4, Zfp119b, Tob2, Gnas, Rps27a, Clhc1, Leng8, Rpl13, Ccnt1, Spmip11, Zfp959, Rpl31, Txnl1, Nsun4, Gadd45g, Wnk1, Pou2f1, Rpl39, Oat, Zfp868,
Anapc5, Mcl1, Hars2, Hars1, Oaz1, Rpl35a, Iqcg, Pkm, Rbm38, Tra2a, Setd1a, Pigm, Cfl1, Taf4, Cdk12, Ppp2r5a, Eapp, Mtf2, Rbm14, Gm21992, Tti2, Tm2d1, Rbm3, Son, Gm36712,
Gart, Slc16a1, Hnrnpdl, Enoph1, Styxl1, Mdh2, Trmo, Clec2d, Arrdc2, Rmi1, Hnrnpk, Rpl34-ps1, Rpl34, Nop53, Tdp2, Rpl30, Acot13, Tgoln2, Tgoln1, Irf1, Rraga, Rpl21, Yeats4, Nfkbiz, Rpl7,
Rdh10, Chrac1, Rps7, Nudt1, Pnpla7, Mrpl41, Snx5, Mgme1, Myc, H2az1, Dnajb14, H4c12, H2bc15, H2ac15, Dnajb1, Rps21, Camk2d, Peli1, Rpl37a, Zzz3, G3bp1, Cpeb2, Plag1, Arc, Snrpg,
Slc20a1, Rpl11, Alg1, Cdkn2aip, Plk2, Tmem238, Rpl28, H4c6, H1f3, Gpr19, Oser1, Zfp809, Prpf38b, Aplp2, Csnk2a1, Zfp963, Tubb2a, Pdss2, Tmem209, Ssmem1, H2-T10, Rps10, Cd69, Topbp1, Nherf1,
Oga, Lsm14a, Epc1, Acbd5, Rps23, Jak1, Peak1, Ndufa2, Ik, Hmg20a, Cotl1, Tnfrsf1b, Poldip3, Unc50, Rps29, Coa5, Cd164, Mtfp1, Ucp2, Lcmt2, Mapda, Rgcc, C9orf72, Sp2, Cant1,
H2-Q9, H2-Q7, Acly, H3f3a, Mphosph9, Mtrfr, Bcl2l11, Sgf29, Resf1, Rabgef1, Slc5a6, Atraid, Rps14, Rnps1, Snu13, Arf1, Abi1, Zfp69, Rbm8a, Rft1, Nkrf, Tcp11l2, Cct4, Usp38, Tsg101,
Slc12a6, Nutm1, Nop10, Tpt1, Vegfa, Sf3b1, Mob1a, Mfap1b, Mapk1, Lsm4, Timm22, Zfp866, H2bc22, H2ac22, Ssh2, Me2, Acot9, H2-Q8, H2-Q6, Homer1, Smc3, Rpl19, Cacnb1, Pdap1, Bud31,
Tubg1, Serinc1, Retreg3, Lsm8, Icam2, Abcc10, Cdc5l, Tmem107, Xrn2, Slc25a4, Yme1l1, Mastl, Itpr1, Cox17, Maea, Ulk1, Pcf11, Irf7, Cdc42, Sephs2, Nubp1, Vps25, Stk17b, Sirt4, Zmat2,
Mrfap1, Kpna2, Drc8, Rpl27a, Pts, Pnpla8, Kdm5a, Dnajb6, Sugp1, Mau2, Ubl7, Abhd11, Rabggtb, Mak16, Hint3, Ccr7, Rad18, Psmd5, Drg1, Cutal, Rccd1, Zfand5, Kdm4c, Ptger4, Zswim3,
Atp13a1, Acot8, Socs3, Brox, Aida, Pgrmc1, 4833420G17Rik, Ptp4a1, Dars1, Tcf25, Tsc22d3, Chmp4b, Snrnp70, Rnf103, Nrf1, Srgn, Smndc1, Abracl, Tbc1d13, Mlh1, Epm2aip1, Ppp1r2, Mysm1, Gorasp2, Ercc3,
Glg1, Gtf3c6, H3c10, H2bc13, H2ac13, Alg14, H2bc14, Taf4b, Rps16, Nxf1, Stt3a, Cxcr4, Tmbim6, D2hgdh, Rplp2, Pidd1, Ier3, Flot1, Ptpn6, Zfp143, Raf1, Lrrc61, C87436, Dbnl, Tmem183a,
Tlcd1, Rpl23a, Rapgef6, Uspl1, Gale, Txndc9, Grcc10, Eif5b, Tmem79, Smg5, Pcif1, Arl4d, Trim23, Trappc13, Shld3, Ociad1, H3c2, Trex1, Shisa5, Matr3, Hinfp, Mafk, Rab7, Setd1b, Hapstr1,
Clta, Mre11a, Ankrd49, Exosc2, Zmat5, Uqcr10, Srsf6, Atp7b, Alg11, Zc3h12a, Wbp11, BC049715, Rpl38, Mad2l1bp, Aff1, Toe1, Mutyh, Arl4a, Rbm25, Cdk5rap1, Phykpl, Rpl14, Caprin2, Uba52, Rex1bd,
Paf1, Med29, Atad1, Zfp638, Copg1, Uqcrq, Gdf9, Slx4, Kctd18, Tbc1d15, Sra1, Saraf, Tmem87a, Ganc, Vgll4, Smarce1, Slc25a36, Psmb4, Hnrnpm, Eif3a, Marchf3, Ccdc15, Atp5f1b, Usp42, Gadd45a,
Tnfaip3, Rnaset2b, Rnaset2a, Snrpa, Rab34, BC024978, Tcta, Rhoa, Uba6, Snupn, Tnrc6a, Smim7, Eif3j2, Eif3j1, Spink10, Fbxo38, Rpl36al, Mgat2, Raver1, Zcwpw2, Brpf1, Azi2, Icam1, Tbc1d22a, Pitpna,
Zfp821, Ist1, Rsl1d1, Trir, Get3, Tax1bp1, Ilf2, Chd2, Wdr77, Cfap97, Atp5pb, Rnf181, Kdsr, Sppl2a, Kdm3a, Phaf1, Nup58, Malsu1, Rras2, Nfyc, Wipi2, Zfp213, Gtf2h3, Eif2b1, Msto1,
Cdkl4, Sgo1, Ccdc28a, Dtwd2, Zdhhc5, Ints13, Fgfr1op2, Isca1, 1110004F10Rik, Zfp622, Ube2d2a, Ddit4, Itpa, Ddrgk1, Commd8, Rcn2, Myl6b, Myl6, Cblb, Tpi1, Pan2, Mrpl2, Klc4, Cul7, Atg101,
Mettl16, Kmt2e, H2-T22, Gm6034, Zbtb21, Tm9sf2, Gm5617, Pnp, Nop14, Grk4, Fam187a, Eftud2, Dnaaf19, D8Ertd738e, Nars1, Ost4, Hif1a, Cpt1b, Chkb, Hemk2, Zc3h6, Gm27021, Emc8, Cox4i1, Ogt,
Sf3b3, Cog4, Bzw2, Ankmy2, Pcmtd1, Htra2, Dqx1, Bola1, Lyrm2, Exo5, Tkfc, Harbi1, Ddb1, Atg13, Nsun3, Ccnyl1, Huwe1, Saysd1, Armc9, Napepld, Ddx17, Ezr, Ccm2, Selenot, Txn1,
Usp16, Ip6k1, Rad54b, Wdr4, Clk4, BC049762, Taf8, Hipk1, Fnbp1, Ccnd3, Bzw1, Maml1, Chchd2, Ccnd2, Rita1, Ddx54, Itk, Zc3hav1, Srpra, Foxred1, Pik3r3, Ndel1, Slc25a15, Use1, Ocel1,
Rbbp6, Hexim2, Eif4h, Nol10, Tomm34, Stk4, Hnrnpl, Bcl6, Snrnp35, Aacs, Laptm4a, Tsc22d1, Spata33, Chmp1a, Nfkb2, Mbtps1, Phkg2, Yju2, Sec61a1, Ankrd13c, Tbpl1, Ppan, Mogs, Churc1, Bclaf1,
Armc8, Yipf4, Tatdn1, Ndufb9, Mrpl28, Tigar, Kpna1, Pih1d1, Ggps1, Arid4b, Aldh16a1, Rpl29, Med21, Fam162a, Mix23, Mrpl54, Apba3, Mcrs1, Nip7, Ints12, H3c3, H2bc3, Gstcd, Cog8, Sugct,
Mplkip, Pabir1, Txnl4a, Psma2, Mrpl32, Naa12, Tmem87b, Noazfp, Txndc11, Trim28, Serbp1, Cdk19, Hsf1, Bop1, Rrn3, Rpl37, Pdcd4, Add3, H2ac4, Atp11b, Ubr1, Rtn3, Higd1a, Zcchc7, Tecpr1,
Smim8, Ppp1r37, Ier5l, Zscan21, Ddx42, Ccdc47, Slc72a1, Csde1, Aasdh, Atp1b3, Eif5, Ubn1, Glyr1, Fbxw5, Cr1l, C8g, Eed, Tomt, Sdha, Lamtor1, Ccdc127, Atf1, Ttc14, Timmdc1, Zcchc17,
Thap7, Snrnp40, Adprh, Zkscan1, Tmem223, Tmem179b, Fosl2, Ccnl1, Rnd3, Rdm1, Rbm12, Dgat1, Cpne1, Ipo7, Ankrd10, Tm9sf3, Lmbr1l, Cep63, Anapc13, Nptn, Lrif1, Ywhaq, Trim39, Mpc2

Factor: Nelfb (negative elongation factor complex member B)
